aplasia/hypoplasia affecting the retina
Homo sapiens, Harmonizome dataset HPO Gene-Disease Associations

Link: http://compbio.charite.de/hpoweb/showterm?id=HP:0008061
Set type: phenotype
Association: gene-phenotype associations by mapping disease genes to disease phenotypes
Measurement: association by data aggregation

Genes (14):
- SLC38A8 (solute carrier family 38 member 8)
- POMGNT1 (protein O-linked mannose N-acetylglucosaminyltransferase 1 (beta 1,2-))
- CACNA1F (calcium voltage-gated channel subunit alpha1 F)
- MITF (melanocyte inducing transcription factor)
- OCA2 (OCA2 melanosomal transmembrane protein)
- SLC45A2 (solute carrier family 45 member 2)
- ELP4 (elongator acetyltransferase complex subunit 4)
- HMX1 (H6 family homeobox 1)
- LYST (lysosomal trafficking regulator)
- GDF3 (growth differentiation factor 3)
- GDF6 (growth differentiation factor 6)
- PAX6 (paired box 6)
- COL18A1 (collagen type XVIII alpha 1 chain)
- TYR (tyrosinase)
